Gene set: PMC7982813 F2
Species: Homo sapiens
Database: Enrichr library PFOCR Pathways 2023
Study: PMC7982813
Set type: genes read from a pathway figure of a published paper
Resource: https://pfocr.wikipathways.org/

Genes (11):
DMRT1 EMX2 FGFR2 GATA3 GRB2 PAX2 TF TRF WNT4 WNT7A WNT9B
